Organism: Homo sapiens
Source: Probes & Drugs

Targets (6):
- AURKB (aurora kinase B): biochemical pActivity 5.3
- PDPK1 (3-phosphoinositide dependent protein kinase 1): biochemical pActivity 5.9
- PIK3CB (phosphatidylinositol-4,5-bisphosphate 3-kinase catalytic subunit beta): inhibitor; biochemical pActivity 5.95
- PIK3CD (phosphatidylinositol-4,5-bisphosphate 3-kinase catalytic subunit delta): inhibitor; biochemical pActivity 6.77
- ROCK1 (Rho associated coiled-coil containing protein kinase 1): biochemical pActivity 5.5
- STK17A (serine/threonine kinase 17a): inhibitor

Compound: GSK2283293
